# Hypoplastic nasal bridge

Organism: Homo sapiens
Source: Human Phenotype Ontology gene annotations

Genes with this phenotype in their diseases (5):
- TRIP11 (thyroid hormone receptor interactor 11): achondrogenesis type IA (OMIM:200600, 1/1)
- KRAS (KRas proto-oncogene, GTPase): Noonan syndrome 3 (OMIM:609942)
- DHCR24 (24-dehydrocholesterol reductase): desmosterolosis (OMIM:602398, 1/2)
- DBR1 (debranching RNA lariats 1): xerosis and growth failure with immune and pulmonary dysfunction syndrome (OMIM:620510, 1/4)
- GHR (growth hormone receptor): Laron syndrome (ORPHA:633, very frequent)

Genes in whose patients this phenotype was looked for and not seen (2):
- FRYL (FRY like transcription coactivator): Pan-Chung-Bellen syndrome (OMIM:621049, 0/14)
- BORCS8 (BLOC-1 related complex subunit 8): neurodegeneration, infantile-onset, with optic atrophy and brain abnormalities (OMIM:620987, 0/5)

Identifier: HP:0005281
Synonyms: Decreased size of bridge of nose; Decreased size of nasal bridge; Hypoplastic bridge of nose; Small bridge of nose; Small nasal bridge
Parent terms: is a Abnormal nasal bridge morphology
